adenine nucleotide transport
Homo sapiens, Harmonizome dataset GO Biological Process Annotations 2023

The directed movement of adenine nucleotides, ATP, ADP, and/or AMP, into, out of or within a cell, or between cells, by means of some agent such as a transporter or pore. (Gene Ontology, GO_0051503)

Link: http://amigo.geneontology.org/amigo/term/GO_0051503
Set type: biological process
Association: gene-biological process associations from curated gene annotations
Measurement: association by literature curation

Genes (21):
ABCC4 ABCC5 ABCC6 CALHM1 CALHM3 LRRC8A LRRC8C LRRC8D LRRC8E SLC17A9 SLC19A1 SLC25A17 SLC25A23 SLC25A24 SLC25A25 SLC25A4 SLC25A41 SLC25A42 SLC25A5 SLC35B2 SLC35B3
